Organism: Bos taurus
Source: Gene Ontology annotations
Aspect: biological process
Evidence codes: IBA biological aspect of ancestor; IEA electronic annotation; ISS sequence or structural similarity

Genes annotated directly (4):
- BPIFB1 (BPI fold containing family B member 1): involved in, IBA
- RAB7B (RAB7B, member RAS oncogene family): involved in, ISS
- TAX1BP1 (Tax1 binding protein 1): involved in, IEA
- TRIM32 (tripartite motif containing 32): involved in, IEA

GO term: negative regulation of toll-like receptor 4 signaling pathway
Any process that stops, prevents, or reduces the frequency, rate, or extent of toll-like receptor 4 signaling pathway.
Identifier: GO:0034144
Synonyms: negative regulation of TLR4 signaling pathway; negative regulation of toll-like receptor 4 signalling pathway
Parent terms: is a negative regulation of immune system process; is a negative regulation of signal transduction; is a regulation of toll-like receptor 4 signaling pathway
Regulates: negatively regulates toll-like receptor 4 signaling pathway
